# Establishment of Protein Localization to Extracellular Region (GO:0035592)

Organism: Homo sapiens
Source: Enrichr library GO Biological Process 2026
Set type: genes annotated to a Gene Ontology biological process
Resource: http://www.geneontology.org/

Genes (45):
- RCN3 (reticulocalbin 3)
- NEGR1 (neuronal growth regulator 1)
- SEL1L (SEL1L adaptor subunit of SYVN1 ubiquitin ligase)
- GNAS (GNAS complex locus)
- TVP23B (trans-golgi network vesicle protein 23 homolog B)
- PPY (pancreatic polypeptide)
- PDIA4 (protein disulfide isomerase family A member 4)
- CTAGE8 (CTAGE family member 8)
- MIA3 (MIA SH3 domain ER export factor 3)
- TMEM258 (transmembrane protein 258)
- GOLPH3 (golgi phosphoprotein 3)
- AFM (afamin)
- CTAGE4 (CTAGE family member 4)
- COPG2 (coat protein complex I subunit gamma 2)
- STEAP3 (STEAP3 metalloreductase)
- TVP23A (trans-golgi network vesicle protein 23 homolog A)
- LRRC32 (leucine rich repeat containing 32)
- LTBP1 (latent transforming growth factor beta binding protein 1)
- PRF1 (perforin 1)
- TANGO6 (transport and golgi organization 6 homolog)
- CTAGE1 (cutaneous T cell lymphoma-associated antigen 1)
- NECAB3 (N-terminal EF-hand calcium binding protein 3)
- MIA2 (MIA SH3 domain ER export factor 2)
- ARFGAP3 (ARF GTPase activating protein 3)
- SVBP (small vasohibin binding protein)
- CTAGE6 (CTAGE family member 6)
- GPLD1 (glycosylphosphatidylinositol specific phospholipase D1)
- FGG (fibrinogen gamma chain)
- ARL4D (ARF like GTPase 4D)
- CRLF1 (cytokine receptor like factor 1)
- CTAGE15 (CTAGE family member 15)
- CTAGE9 (CTAGE family member 9)
- COPG1 (coat protein complex I subunit gamma 1)
- TMEM167A (transmembrane protein 167A)
- TANGO2 (transport and golgi organization 2 homolog)
- ABCA1 (ATP binding cassette subfamily A member 1)
- TVP23C (trans-golgi network vesicle protein 23 homolog C)
- LTBP2 (latent transforming growth factor beta binding protein 2)
- SCG2 (secretogranin II)
- GSDMD (gasdermin D)
- OLFM2 (olfactomedin 2)
- MON1A (MON1 vesicular trafficking associated A)
- MTTP (microsomal triglyceride transfer protein)
- CANX (calnexin)
- CLSTN3 (calsyntenin 3)
